Gene list: SSM4
Organism: Saccharomyces cerevisiae
Source: YeastEnrichr library PPI Hubs BioGRID 2018
Set type: interaction partners of the named gene

Genes (97):
- PYC1 (pyruvate carboxylase 1)
- PCK1 (phosphoenolpyruvate carboxykinase PCK1)
- YPT6 (Rab family GTPase YPT6)
- YGL039W (carbonyl reductase (NADPH-dependent))
- CDC48 (AAA family ATPase CDC48)
- MLS1 (malate synthase MLS1)
- YER152C (2-aminoadipate transaminase)
- ABZ1 (4-amino-4-deoxychorismate synthase)
- RPL8A (60S ribosomal protein eL8 RPL8A)
- SOL1 (Sol1p)
- RPT1 (proteasome regulatory particle base subunit RPT1)
- YLR460C (uncharacterized protein)
- THI80 (thiamine diphosphokinase)
- HFD1 (hexadecenal dehydrogenase)
- ALA1 (alanine--tRNA ligase)
- IMA1 (oligo-1,6-glucosidase IMA1)
- RBP95 (RNA-binding ribosome assembly factor RBP95)
- MAL32 (alpha-glucosidase MAL32)
- LAP2 (bifunctional aminopeptidase/epoxide hydrolase)
- HSP104 (chaperone ATPase HSP104)
- SEC61 (translocon subunit SEC61)
- YJL218W (acetyltransferase)
- STE6 (ATP-binding cassette a-factor transporter STE6)
- IPP1 (inorganic diphosphatase IPP1)
- ADE12 (adenylosuccinate synthase)
- THR4 (threonine synthase THR4)
- STM1 (Stm1p)
- FMP40 (Fmp40p)
- PDC5 (indolepyruvate decarboxylase 5)
- LYS1 (saccharopine dehydrogenase (NAD+, L-lysine-forming))
- SEC13 (GTPase-activating protein SEC13)
- PDI1 (protein disulfide isomerase PDI1)
- VPH2 (Vph2p)
- GPH1 (glycogen phosphorylase)
- PTP1 (tyrosine protein phosphatase PTP1)
- YIL060W (uncharacterized protein)
- ARA2 (D-arabinose 1-dehydrogenase (NAD(P)(+)) ARA2)
- PCA1 (cation-transporting P-type ATPase PCA1)
- UBC6 (E2 ubiquitin-conjugating protein UBC6)
- MVP1 (Mvp1p)
- GSF2 (Gsf2p)
- STR3 (cystathionine beta-lyase STR3)
- ADH2 (alcohol dehydrogenase ADH2)
- GUS1 (glutamate--tRNA ligase GUS1)
- PDR18 (ATP-binding cassette multidrug transporter PDR18)
- IDP3 (isocitrate dehydrogenase (NADP(+)) IDP3)
- CDC40 (Cdc40p)
- GND1 (phosphogluconate dehydrogenase (decarboxylating) GND1)
- ISW1 (chromatin-remodeling ATPase ISW1)
- LHP1 (tRNA maturation protein LHP1)
- SSA2 (Hsp70 family chaperone SSA2)
- NHX1 (bifunctional K:H/Na:H antiporter NHX1)
- ERR2 (phosphopyruvate hydratase ERR2)
- TES1 (palmitoyl-CoA hydrolase)
- NPT1 (nicotinate phosphoribosyltransferase)
- TUM1 (thiosulfate sulfurtransferase)
- UBE2D2
- GSP1 (Ran GTPase GSP1)
- PUF3 (mRNA-binding protein PUF3)
- AIP1 (Aip1p)
- MRX18 (17-beta-hydroxysteroid dehydrogenase-like protein)
- RNR1 (ribonucleotide-diphosphate reductase subunit RNR1)
- ERG20 (bifunctional (2E,6E)-farnesyl diphosphate synthase/dimethylallyltranstransferase)
- UBX2 (Ubx2p)
- PEX29 (Pex29p)
- UBP15 (ubiquitin-specific protease UBP15)
- LSM1 (Lsm1p)
- PRO2 (glutamate-5-semialdehyde dehydrogenase)
- MET12 (methylenetetrahydrofolate reductase (NAD(P)H) MET12)
- YGR111W (uncharacterized protein)
- PSG1 (Psg1p)
- BNA5 (kynureninase)
- POF1 (nicotinamide-nucleotide adenylyltransferase)
- CUE1 (Cue1p)
- TDA3 (Tda3p)
- UBI4 (ubiquitin)
- MAM33 (Mam33p)
- AMD1 (AMP deaminase)
- NPL4 (nuclear protein localization protein 4)
- YHR112C (putative cystathionine beta-lyase)
- NOB1 (rRNA-binding endoribonuclease)
- YJR096W (aldo-keto reductase superfamily protein)
- YDL086W (carboxymethylenebutenolidase)
- SSM4 (E3 ubiquitin-protein ligase SSM4)
- UFD1 (polyubiquitin-binding protein UFD1)
- TIF34 (translation initiation factor eIF3 subunit i)
- AAT2 (aspartate transaminase AAT2)
- OYE3 (NADPH dehydrogenase)
- DFM1 (Dfm1p)
- UBC7 (E2 ubiquitin-conjugating protein UBC7)
- PFK2 (6-phosphofructokinase subunit beta)
- ADE17 (bifunctional phosphoribosylaminoimidazolecarboxamide formyltransferase/IMP cyclohydrolase ADE17)
- GLN1 (glutamate--ammonia ligase)
- ENO2 (phosphopyruvate hydratase ENO2)
- CTF4 (chromatin-binding protein CTF4)
- BFR1 (Bfr1p)
- PAN5 (2-dehydropantoate 2-reductase PAN5)
